Gene list: atf3
Organism: Homo sapiens
Source: Harmonizome dataset GeneRIF Biological Term Annotations
Set type: biological term
Association: gene-biological term associations from literature-supported statements describing functions of genes
Measurement: association by literature curation
activating transcription factor 3. This gene encodes a member of the mammalian activation transcription factor/cAMP responsive element-binding (CREB) protein family of transcription factors. This gene is induced by a variety of signals, including many of those encountered by cancer cells, and is involved in the complex process of cellular stress response. Multiple transcript variants encoding different isoforms have been found for this gene. It is possible that alternative splicing of this gene may be physiologically important in the regulation of target genes. [provided by RefSeq, Apr 2011] (NCBI Entrez Gene Database, 467)

Genes (55):
- ECEL1 (endothelin converting enzyme like 1)
- ATM (ATM serine/threonine kinase)
- PPARG (peroxisome proliferator activated receptor gamma)
- IFNG (interferon gamma)
- DDIT3 (DNA damage inducible transcript 3)
- NOD2 (nucleotide binding oligomerization domain containing 2)
- ATF4 (activating transcription factor 4)
- PIKFYVE (phosphoinositide kinase, FYVE-type zinc finger containing)
- TNFSF10 (TNF superfamily member 10)
- CCN2 (cellular communication network factor 2)
- AR (androgen receptor)
- IRF3 (interferon regulatory factor 3)
- AK4 (adenylate kinase 4)
- TGFB1 (transforming growth factor beta 1)
- EGR1 (early growth response 1)
- HSP90AA1 (heat shock protein 90 alpha family class A member 1)
- DKK3 (dickkopf Wnt signaling pathway inhibitor 3)
- SRC (SRC proto-oncogene, non-receptor tyrosine kinase)
- TNFAIP3 (TNF alpha induced protein 3)
- SLC11A1 (solute carrier family 11 member 1)
- ERCC6 (ERCC excision repair 6, chromatin remodeling factor)
- SMAD3 (SMAD family member 3)
- CCND1 (cyclin D1)
- SP1 (Sp1 transcription factor)
- ELAVL1 (ELAV like RNA binding protein 1)
- ATF2 (activating transcription factor 2)
- SPTBN1 (spectrin beta, non-erythrocytic 1)
- ADIPOR2 (adiponectin receptor 2)
- TP53 (tumor protein p53)
- IRF5 (interferon regulatory factor 5)
- ID1 (inhibitor of DNA binding 1)
- GDF15 (growth differentiation factor 15)
- DRG1 (developmentally regulated GTP binding protein 1)
- MMP2 (matrix metallopeptidase 2)
- TNF (tumor necrosis factor)
- CRP (C-reactive protein)
- EIF2S1 (eukaryotic translation initiation factor 2 subunit alpha)
- HNRNPD (heterogeneous nuclear ribonucleoprotein D)
- ADIPOR1 (adiponectin receptor 1)
- MCAM (melanoma cell adhesion molecule)
- ELOA (elongin A)
- JUN (Jun proto-oncogene, AP-1 transcription factor subunit)
- LDLR (low density lipoprotein receptor)
- IL6 (interleukin 6)
- ESR2 (estrogen receptor 2)
- WTAP (WT1 associated protein)
- NBN (nibrin)
- SET (SET nuclear proto-oncogene)
- TNFRSF10B (TNF receptor superfamily member 10b)
- GSN (gelsolin)
- STAT3 (signal transducer and activator of transcription 3)
- JDP2 (Jun dimerization protein 2)
- ATF3 (activating transcription factor 3)
- KLF6 (KLF transcription factor 6)
- NFKB1 (nuclear factor kappa B subunit 1)
